# neuron cellular homeostasis

Organism: Homo sapiens
Source: Gene Ontology annotations
Aspect: biological process
Evidence codes: IEA electronic annotation; IGI genetic interaction; IMP mutant phenotype; ISS sequence or structural similarity; TAS traceable author statement

The cellular homeostatic process that preserves a neuron in a stable, differentiated functional and structural state.

Genes annotated directly (12):
- DNAJB2 (DnaJ heat shock protein family (Hsp40) member B2): involved in, TAS PMID:28031292
- SLC8A2 (solute carrier family 8 member A2): involved in, ISS (occurs in CA1 field of hippocampus; part of response to ischemia; occurs in hippocampal neuron); IEA
- TAOK1 (TAO kinase 1): involved in, IMP PMID:17900936
- DCTN1 (dynactin subunit 1): involved in, IMP (occurs in spinal cord motor neuron) PMID:18305234
- CHMP2B (charged multivesicular body protein 2B): involved in, IMP PMID:16041373; IMP (occurs in primary motor cortex; occurs in premotor cortex; occurs in prefrontal cortex) PMID:16807408
- MAP1A (microtubule associated protein 1A): involved in, ISS (occurs in Purkinje cell; occurs in Purkinje cell layer of cerebellar cortex); IEA
- SLC6A2 (solute carrier family 6 member 2): involved in, TAS PMID:18331289
- IL6 (interleukin 6): involved in, TAS PMID:29702085
- FGGY (FGGY carbohydrate kinase domain containing): involved in, IMP PMID:17671248
- PRKAA1 (protein kinase AMP-activated catalytic subunit alpha 1): involved in, IGI with HTT (occurs in striatum) PMID:21768291
- HAAO (3-hydroxyanthranilate 3,4-dioxygenase): involved in, IMP PMID:2967497
- CHRNA1 (cholinergic receptor nicotinic alpha 1 subunit): involved in, IMP PMID:8872460

Genes annotated directly: involved in, ISS; IEA (4):
- AIM2 (absent in melanoma 2)
- TMEM175 (transmembrane protein 175)
- TSC22D4 (TSC22 domain family member 4)
- TYRO3 (TYRO3 protein tyrosine kinase)

Genes annotated directly: involved in, ISS (4):
NELL2, PRKN, IFNB1, CX3CL1

Further genes annotated to more specific terms (33):
ADORA1, ATP2B3, ATP6AP1, ATP6AP2, ATP6V0A1, ATP6V0A4, ATP6V0C, ATP6V0D1, ATP6V1A, ATP6V1B1, ATP6V1B2, ATP6V1C1, ATP6V1D, ATP6V1F, ATP6V1G1, ATP6V1G2, ATP6V1G3, ATP6V1H, CACNA1A, CACNA1D, CACNB2, CACNB4, CALB1, CALB2, CLCN3,
CNR1, KCNH1, NPY, OSBPL2, P2RX1, P2RY1, SV2B, TSPOAP1

Identifier: GO:0070050
Synonyms: neuron maintenance
Parent terms: is a cellular homeostasis
Child terms with annotated genes: synaptic vesicle lumen acidification (17); regulation of presynaptic cytosolic calcium ion concentration (16)
